nhr-11 (NR LBD domain-containing protein;Nuclear hormone receptor family member nhr-11)
Caenorhabditis elegans, TransmiR v3, ChIP-seq

Level 1: binding at a predicted promoter (21):
- cel-mir-1830
- cel-mir-2216
- cel-mir-2221
- cel-mir-230
- cel-mir-239a
- cel-mir-243
- cel-mir-246
- cel-mir-249
- cel-mir-34
- cel-mir-354
- cel-mir-356a
- cel-mir-4929
- cel-mir-51
- cel-mir-52
- cel-mir-53
- cel-mir-5549
- cel-mir-60
- cel-mir-73
- cel-mir-74
- cel-mir-8192
- cel-mir-84

Level 2: binding at a promoter supported by high-throughput data (4):
cel-mir-55, cel-mir-54, cel-mir-56, cel-mir-2215
